Organism: Homo sapiens
Source: Harmonizome dataset COMPARTMENTS Text-mining Protein Localization Evidence Scores
Set type: cellular component
Association: protein-cellular component associations from automated text-mining of biomedical literature
Measurement: association by text-mining

Genes (25):
- NFYC (nuclear transcription factor Y subunit gamma)
- TRMT1 (tRNA methyltransferase 1)
- LRBA (LPS responsive beige-like anchor protein)
- HES4 (hes family bHLH transcription factor 4)
- HNMT (histamine N-methyltransferase)
- RPS11 (ribosomal protein S11)
- DNPH1 (2'-deoxynucleoside 5'-phosphate N-hydrolase 1)
- ATP5F1A (ATP synthase F1 subunit alpha)
- RPL19 (ribosomal protein L19)
- UNK (unk zinc finger)
- PAF1 (PAF1 component of Paf1/RNA polymerase II complex)
- SLC27A1 (solute carrier family 27 member 1)
- MTERF1 (mitochondrial transcription termination factor 1)
- SLBP (stem-loop histone mRNA binding protein)
- RPS14 (ribosomal protein S14)
- CLPP (caseinolytic mitochondrial matrix peptidase proteolytic subunit)
- CSNK2A1 (casein kinase 2 alpha 1)
- RNASEH2A (ribonuclease H2 subunit A)
- LATS1 (large tumor suppressor kinase 1)
- YY1 (YY1 transcription factor)
- MATK (megakaryocyte-associated tyrosine kinase)
- MSH2 (mutS homolog 2)
- CBS (cystathionine beta-synthase)
- NPR1 (natriuretic peptide receptor 1)
- GUSB (glucuronidase beta)

Set: plastid nucleoid
The region of a plastid to which the DNA is confined. (Gene Ontology, GO_0042646)
